Gene set: PMC3195753__F3
Species: Homo sapiens
Database: Harmonizome dataset PFOCR Pathway Figure Associations 2024
Description: Comparative analysis of plastid transcriptomes in cucumber (Pathway Figure Optical Character Recognition, )
Study: PMC3195753
Link: https://pfocr.wikipathways.org/figures/PMC3195753__F3.html
Set type: pathway
Association: protein-pathway associations extracted from figures in published literature
Measurement: association by literature curation

Genes (13):
RPL14, RPS19, MT-CYB, RPS8, CLPP, RPL22, RPS11, RPS7, RPS15, RPL36, RPS18, PC, MATK
